# Small hand

Organism: Homo sapiens
Source: DisGeNET, all sources
Class: Finding

Score 0.1 to 0.3 (108):
JAG1, RERE, ATP5F1D, CENPE, CHN1, COL3A1, COL11A1, CTNND2, SLC26A2, DVL1, DVL3, DYRK1A, EVC, BPTF, FBN1, FGD1, FGFR2, FMR1, GJA1, HTT, HPGD, IGF1R, SNHG14, KCNJ2, LIG4,
LTBP3, KMT2A, NDN, ROR2, ORC1, PEX6, QARS1, RAD21, RAP1A, RAP1B, RMRP, SLCO2A1, SNRPN, SON, CDKL5, TBCE, TCF4, TRPS1, KDM6A, WFS1, WNT5A, WRN, MKRN3, PCGF2, KMT2D,
USP9X, SMC1A, CUL4B, PPM1D, CDK10, CDK13, DPM1, HERC2, SEMA5A, SMC3, COG1, RECQL4, GABBR2, PUM1, HDAC4, HUWE1, MKRN3-AS1, ZMPSTE24, TUBB3, RAI1, MAPK8IP3, AGTPBP1, SPECC1L, ADNP, PIGN,
NPAP1, NIPBL, COG4, POC1A, SIN3A, KIFBP, GMNN, MAGEL2, NSUN2, SETD5, PACS1, NGLY1, MBD5, MCTP2, HDAC8, SHROOM4, TRPV4, XYLT1, ROGDI, EHMT1, FBXO11, LAS1L, CANT1, WDR81, EVC2,
PWAR1, CCBE1, KCTD7, VPS13B, SNORD115-1, SLC6A17, PWRN1, SNORD116-1

UMLS: C0575802
